microRNA: hsa-miR-524-5p
Species: Homo sapiens
Database: DIANA-TarBase v9

Targets supported by HITS-CLIP (45):
- MEF2A (myocyte enhancer factor 2A)
- RBM12 (RNA binding motif protein 12)
- MTMR12 (myotubularin related protein 12)
- MCL1 (MCL1 apoptosis regulator, BCL2 family member)
- SOX4 (SRY-box transcription factor 4)
- AMFR (autocrine motility factor receptor)
- ENSG00000266086
- SLC4A7 (solute carrier family 4 member 7)
- MED13 (mediator complex subunit 13)
- BCOR (BCL6 corepressor)
- WDR44 (WD repeat domain 44)
- RPS6KC1 (ribosomal protein S6 kinase C1)
- SRSF1 (serine and arginine rich splicing factor 1)
- CSDE1 (cold shock domain containing E1)
- MET (MET proto-oncogene, receptor tyrosine kinase)
- FNBP1L (formin binding protein 1 like)
- ARFGEF2 (ARF guanine nucleotide exchange factor 2)
- XPOT (exportin for tRNA)
- APAF1 (apoptotic peptidase activating factor 1)
- HSP90AA1 (heat shock protein 90 alpha family class A member 1)
- NYAP2 (neuronal tyrosine-phosphorylated phosphoinositide-3-kinase adaptor 2)
- LRRC59 (leucine rich repeat containing 59)
- FANCD2 (FA complementation group D2)
- JAZF1 (JAZF zinc finger 1)
- CCNY (cyclin Y)
- CCNT2 (cyclin T2)
- KIF26A (kinesin family member 26A)
- VEZF1 (vascular endothelial zinc finger 1)
- ANP32E (acidic nuclear phosphoprotein 32 family member E)
- STK38 (serine/threonine kinase 38)
- TFAP4 (transcription factor AP-4)
- HIF1A (hypoxia inducible factor 1 subunit alpha)
- CELSR2 (cadherin EGF LAG seven-pass G-type receptor 2)
- FSTL1 (follistatin like 1)
- C6orf62 (chromosome 6 open reading frame 62)
- CDKN2AIP (CDKN2A interacting protein)
- FTSJ3 (FtsJ RNA 2'-O-methyltransferase 3)
- CCNB1 (cyclin B1)
- DYRK1A (dual specificity tyrosine phosphorylation regulated kinase 1A)
- GATAD2B (GATA zinc finger domain containing 2B)
- IRX3 (iroquois homeobox 3)
- AP3M1 (adaptor related protein complex 3 subunit mu 1)
- CELF1 (CUGBP Elav-like family member 1)
- SKIL (SKI like proto-oncogene)
- CLSTN1 (calsyntenin 1)

Targets supported by HITS-CLIP, Luciferase Reporter Assay, Western Blot (1):
- HES1 (hes family bHLH transcription factor 1)

Targets supported by Luciferase Reporter Assay, Western Blot (1):
- JAG1 (jagged canonical Notch ligand 1)

Targets supported by PAR-CLIP (26):
PRPF8, TACC2, C19orf12, NHSL2, SLC4A8, RPS12, CADPS, PKN2, ZNF618, SSRP1, CUX1, DBN1, PRRC2C, ZNF644, VSTM4, CDYL2, CDK5R1, JUP, FLNA, SERTAD2, CDC6, ABI1, YTHDF3, CSNK2A1, SPIN1,
HERC4
